Organism: Danio rerio
Source: ZFIN single-gene phenotypes, by affected structure or process
Aspect: zebrafish anatomy

Genes whose perturbation gives this phenotype (17):
- apa: (decreased length) apa<m364/m364> (AB) ZDB-PUB-970210-31; (increased thickness) apa<m364/m364> (AB) ZDB-PUB-970210-31
- bil: (decreased size) bil<m429/m429> (AB) ZDB-PUB-970210-31
- cyp1b1 (cytochrome P450 family 1 subfamily B member 1): (curvature) cyp1b1<ucl3/ucl3> (AB) ZDB-PUB-210703-31
- erc1b (ELKS/RAB6-interacting/CAST family member 1b): (decreased length) kim<m533/m533> (AB) ZDB-PUB-970210-31; (increased thickness) kim<m533/m533> (AB) ZDB-PUB-970210-31
- gpc4 (glypican 4): (absent) gpc4<hi1688Tg/hi1688Tg>; ir937Tg ZDB-PUB-161203-3
- hdac4 (histone deacetylase 4): (decreased size) hdac4<aik3/+> (AB) ZDB-PUB-190116-6; (decreased size) hdac4<aik3/aik3> (AB) ZDB-PUB-190116-6; (ossification premature) hdac4<aik3/aik3> (AB) ZDB-PUB-190116-6
- irx7 (iroquois homeobox 7): (fused with anguloarticular) irx7<el540/el540> ZDB-PUB-210803-8
- lit: (decreased length) lit<m181/m181> (AB) ZDB-PUB-970210-31; (decreased size) lit<m181/m181> (AB) ZDB-PUB-970210-31; (decreased size) lit<m433/m433> (AB) ZDB-PUB-970210-31; 1 more
- nkx3-2 (NK3 homeobox 2): (fused with anguloarticular) nkx3-2<ua5011/ua5011> (AB) ZDB-PUB-200613-5; (fused with anguloarticular) nkx3-2<el802/el802> ZDB-PUB-200613-5; (increased size) nkx3-2<el802/el802> ZDB-PUB-200613-5
- rix: (increased thickness) rix<m526/m526> (AB) ZDB-PUB-970210-31; (decreased length) rix<m526/m526> (AB) ZDB-PUB-970210-31
- shox (shox homeobox): (bone mineralization decreased process quality) WT + MO1-shox ZDB-PUB-141209-13
- tfap2a (transcription factor AP-2 alpha): (decreased length) tfap2a<m780/m780> (AB) ZDB-PUB-970210-31; (decreased size) tfap2a<m780/m780> (AB) ZDB-PUB-970210-31; (decreased size) tfap2a<m610/m610> (AB) ZDB-PUB-970210-31; 1 more
- tgfb3 (transforming growth factor, beta 3): (ossified) SING + MO1-tgfb3 + MO2-tgfb3 ZDB-PUB-100427-5
- trpm7 (transient receptor potential cation channel, subfamily M, member 7): (ossified) trpm7<j124e1/j124e1> ZDB-PUB-050413-15
- wib: (decreased size) wib<m384/m384> (AB) ZDB-PUB-970210-31
- wls (Wnt ligand secretion mediator): (absent) wls<c186/c186>; ir937Tg ZDB-PUB-161203-3
- wnt5b (wingless-type MMTV integration site family, member 5b): (absent) wnt5b<hi2735bTg/hi2735bTg>; ir937Tg ZDB-PUB-161203-3

Phenotype: quadrate
The quadrate is the dorsal bone in the jaw joint with the anguloarticular of the lower jaw. Ossification of the quadrate, a cartilage bone, begins as a posteriorly projecting membranous spine between the symplectic cartilage and the preopercle (5.1 mm NL). The body of the quadrate ossifies first at the ball-and-socket articulation with the anguloarticular (6.5 mm). The adult quadrate is shaped roughly like an inverted triangle with a long, posteriorly projecting spine off its posteroventral edge. The presence of a posteroventral or posterior process of the quadrate is a synapomorphy of Teleostei.
Identifier: ZFA:0000621
Synonyms: quadrates
Parent terms: is a endochondral bone; part of palatoquadrate arch
